# Somatotropin Deficiency

Organism: Homo sapiens
Source: Harmonizome dataset DisGeNET Gene-Disease Associations
Set type: disease
Association: gene-disease associations curated from genetic association studies
Measurement: genetic association by data aggregation from genome-wide association and other genetic association studies

Genes (144):
- AMN (amnion associated transmembrane protein)
- GLI2 (GLI family zinc finger 2)
- PROKR2 (prokineticin receptor 2)
- GRB10 (growth factor receptor bound protein 10)
- GCH1 (GTP cyclohydrolase 1)
- IL1A (interleukin 1 alpha)
- CGA (glycoprotein hormones, alpha polypeptide)
- LHX3 (LIM homeobox 3)
- KMT2A (lysine methyltransferase 2A)
- IGF1 (insulin like growth factor 1)
- STAT5A (signal transducer and activator of transcription 5A)
- BRD2 (bromodomain containing 2)
- TMEM67 (transmembrane protein 67)
- XYLT1 (xylosyltransferase 1)
- CLCN5 (Cl-/H+ antiporter 5)
- PDE4D (phosphodiesterase 4D)
- GMNN (geminin DNA replication inhibitor)
- SOX3 (SRY-box transcription factor 3)
- NFKB2 (nuclear factor kappa B subunit 2)
- BMP2 (bone morphogenetic protein 2)
- RFWD3 (ring finger and WD repeat domain 3)
- SOD1 (superoxide dismutase 1)
- NDN (necdin, MAGE family member)
- CUL7 (cullin 7)
- ROM1 (retinal outer segment membrane protein 1)
- CAVIN1 (caveolae associated protein 1)
- CHD7 (chromodomain helicase DNA binding protein 7)
- POLR3A (RNA polymerase III subunit A)
- SOCS2 (suppressor of cytokine signaling 2)
- AGPAT2 (1-acylglycerol-3-phosphate O-acyltransferase 2)
- PPARG (peroxisome proliferator activated receptor gamma)
- PRKAR1A (protein kinase cAMP-dependent type I regulatory subunit alpha)
- MAGEL2 (MAGE family member L2)
- IFNA13 (interferon alpha 13)
- PROP1 (PROP paired-like homeobox 1)
- KATNIP (katanin interacting protein)
- SOS1 (SOS Ras/Rac guanine nucleotide exchange factor 1)
- SMC1A (structural maintenance of chromosomes 1A)
- IARS2 (isoleucyl-tRNA synthetase 2, mitochondrial)
- PREPL (prolyl endopeptidase like)
- GHRH (growth hormone releasing hormone)
- CDKN1C (cyclin dependent kinase inhibitor 1C)
- IGFBP3 (insulin like growth factor binding protein 3)
- TBX3 (T-box transcription factor 3)
- BTK (Bruton tyrosine kinase)
- TBCE (tubulin folding cofactor E)
- MBP (myelin basic protein)
- LEPR (leptin receptor)
- WASHC5 (WASH complex subunit 5)
- CELSR2 (cadherin EGF LAG seven-pass G-type receptor 2)
- MKRN3 (makorin ring finger protein 3)
- INPPL1 (inositol polyphosphate phosphatase like 1)
- GH1 (growth hormone 1)
- SNRPN (small nuclear ribonucleoprotein polypeptide N)
- SHOX (SHOX homeobox)
- VDR (vitamin D receptor)
- BSCL2 (BSCL2 lipid droplet biogenesis associated, seipin)
- SDS (serine dehydratase)
- PPP1CB (protein phosphatase 1 catalytic subunit beta)
- TP63 (tumor protein p63)
- MARS2 (methionyl-tRNA synthetase 2, mitochondrial)
- SHH (sonic hedgehog signaling molecule)
- IFT172 (intraflagellar transport 172)
- SIN3A (SIN3 transcription regulator family member A)
- STX16 (syntaxin 16)
- KMT2D (lysine methyltransferase 2D)
- LMNA (lamin A/C)
- ALMS1 (ALMS1 centrosome and basal body associated protein)
- HERC2 (HECT and RLD domain containing E3 ubiquitin protein ligase 2)
- NR3C1 (nuclear receptor subfamily 3 group C member 1)
- ESR1 (estrogen receptor 1)
- CAV1 (caveolin 1)
- TBX2 (T-box transcription factor 2)
- SLC29A3 (solute carrier family 29 member 3)
- AKT3 (AKT serine/threonine kinase 3)
- IFNA1 (interferon alpha 1)
- GPR101 (G protein-coupled receptor 101)
- POU3F4 (POU class 3 homeobox 4)
- PIK3CA (phosphatidylinositol-4,5-bisphosphate 3-kinase catalytic subunit alpha)
- RETN (resistin)
- GHRHR (growth hormone releasing hormone receptor)
- CLCNKB (chloride voltage-gated channel Kb)
- EIF2S3 (eukaryotic translation initiation factor 2 subunit gamma)
- RBM28 (RNA binding motif protein 28)
- PRL (prolactin)
- STAT5B (signal transducer and activator of transcription 5B)
- POU1F1 (POU class 1 homeobox 1)
- OBSL1 (obscurin like cytoskeletal adaptor 1)
- LPL (lipoprotein lipase)
- GNAS (GNAS complex locus)
- SRD5A3 (steroid 5 alpha-reductase 3)
- GLI3 (GLI family zinc finger 3)
- CYP3A4 (cytochrome P450 family 3 subfamily A member 4)
- FSD1L (fibronectin type III and SPRY domain containing 1 like)
- OTX2 (orthodenticle homeobox 2)
- HLCS (holocarboxylase synthetase)
- FANCI (FA complementation group I)
- LEP (leptin)
- PITX2 (paired like homeodomain 2)
- IGF2 (insulin like growth factor 2)
- PCSK1 (proprotein convertase subtilisin/kexin type 1)
- KRAS (KRas proto-oncogene, GTPase)
- ADIPOQ (adiponectin, C1Q and collagen domain containing)
- CRP (C-reactive protein)
- POLE (DNA polymerase epsilon, catalytic subunit)
- SEMA3E (semaphorin 3E)
- ARNT2 (aryl hydrocarbon receptor nuclear translocator 2)
- GHR (growth hormone receptor)
- KIAA0753 (KIAA0753)
- FLNB (filamin B)
- HESX1 (HESX homeobox 1)
- HGH1 (HGH1 cochaperone)
- PTH (parathyroid hormone)
- GAL (galanin and GMAP prepropeptide)
- SOS2 (SOS Ras/Rho guanine nucleotide exchange factor 2)
- DCAF17 (DDB1 and CUL4 associated factor 17)
- MYOD1 (myogenic differentiation 1)
- LHX4 (LIM homeobox 4)
- POMC (proopiomelanocortin)
- KCNQ1 (potassium voltage-gated channel subfamily Q member 1)
- GCG (glucagon)
- CGB8 (chorionic gonadotropin subunit beta 8)
- CYP19A1 (cytochrome P450 family 19 subfamily A member 1)
- VPS13B (vacuolar protein sorting 13 homolog B)
- PNPLA6 (patatin like domain 6, lysophospholipase)
- FOS (Fos proto-oncogene, AP-1 transcription factor subunit)
- NPAP1 (nuclear pore associated protein 1)
- SLC12A1 (solute carrier family 12 member 1)
- GHSR (growth hormone secretagogue receptor)
- PTPN1 (protein tyrosine phosphatase non-receptor type 1)
- CGB5 (chorionic gonadotropin subunit beta 5)
- FSD1 (fibronectin type III and SPRY domain containing 1)
- THOC2 (THO complex subunit 2)
- ADAT3 (adenosine deaminase tRNA specific 3)
- UROD (uroporphyrinogen decarboxylase)
- SLC20A1 (solute carrier family 20 member 1)
- CCDC8 (coiled-coil domain containing 8 subunit of 3M complex)
- CGB3 (chorionic gonadotropin subunit beta 3)
- SLC7A7 (solute carrier family 7 member 7)
- RNPC3 (RNA binding region (RNP1, RRM) containing 3)
- CD34 (CD34 molecule)
- JAK2 (Janus kinase 2)
- AIP (AHR interacting HSP90 co-chaperone)
- CYCS (cytochrome c, somatic)

Link: https://www.disgenet.org/browser/0/1/0/C0271561
